# regulation of organ morphogenesis

Organism: Homo sapiens
Source: Harmonizome dataset GO Biological Process Annotations 2015
Set type: biological process

Any process that modulates the frequency, rate or extent of organ morphogenesis. (Gene Ontology, GO_2000027)

Genes (151):
AGT, AGTR2, AHI1, AMELX, APC, ASPN, B4GALT1, BASP1, BAX, BCL2, BCOR, BDNF, BMP10, BMP2, BMP4, BMP7, BMPR1A, BTBD7, CARM1, CAV3, CD34, CDH1, CELSR1, CHAD, CITED1,
CITED2, CNTF, CPB2, CSF1, CTHRC1, CTNNB1, DICER1, DKK1, DMRT3, DVL1, DVL2, DVL3, EDN1, EDNRA, ESR1, ETV4, ETV5, EYA1, FBXW7, FGF1, FGF10, FGF3, FGF7, FGF8, FGFR1,
FGFR2, FGFR4, FOXC1, FOXC2, FOXP2, FRS2, FZD1, FZD2, FZD6, GATA3, GDNF, GREM1, GRHL3, HAND2, HES1, HGF, HNF1B, HOXA11, HOXB7, HOXC11, HOXD11, HOXD13, HPN, IFNG, IFT88,
ISL1, LGR4, LHX1, LIF, LIMS2, LRP6, MAGED1, MAGI2, MED1, MED12, MESP1, MET, MMP20, MSX1, MYC, NFIB, NGFR, NOG, NTN4, NUMB, PAX2, PAX8, PAX9, PDGFA, PHB2,
POR, PTK7, RAC1, RBPJ, RNF207, ROR2, RUNX2, RXRA, SEC24B, SFRP1, SFRP2, SFRP5, SHH, SIX1, SIX2, SIX4, SMAD4, SMO, SNAI2, SOX17, SOX8, SOX9, SP6, SPRY1, SRSF6,
STAT1, SULF1, TACSTD2, TBX1, TBX2, TBX5, TFAP2A, TGFB1, TNF, TNFAIP3, TNFRSF11B, TWIST1, VANGL2, VDR, VEGFA, WNT10A, WNT2, WNT2B, WNT3A, WNT4, WNT5A, WNT6, WNT9B, WT1, XBP1,
ZNRF3

Link: http://amigo.geneontology.org/amigo/term/GO:2000027
